# injury

Organism: Homo sapiens
Source: Harmonizome dataset Phosphosite Textmining Biological Term Annotations
Set type: biological term
Association: protein-biological term associations by occurrence of biological term in abstracts of publications describing phosphosite on protein
Measurement: association by text-mining

Damage inflicted on the body as the direct or indirect result of an external force, with or without disruption of structural continuity. (Experimental Factor Ontology, EFO_0000546)

Genes (161):
NFKB2, JAK2, MTOR, PLCG1, NTRK2, SRC, PRKCB, PRKCD, CRK, ZBTB17, PRKD1, H2AX, IRS1, FOS, SHC1, GRIN2A, CDC42, PDIA3, RPS6KA1, CAV2, KCNJ11, FBXL2, YWHAZ, ELK1, IRF3,
ID2, JUN, POLR2A, CORO1B, GABBR2, MAPK3, MARCKS, GSK3A, CAV1, SLC25A4, TRPV1, HSF1, PFN1, BAD, CDK5, MCL1, SIK2, MAPK8, CDK6, IRF7, PRKAA1, PIDD1, ARHGEF2, CAMK2A, NFKBIA,
CTTN, EIF4G1, RB1, KCNB1, H2BC3, KIRREL1, PPP1CA, GSK3B, CDC25B, CYCS, AKT3, SLC9A3, GAPDH, MT-CO2, PCYT1A, PPP1R14A, PECAM1, MAPK1, ARHGDIA, GP1BA, EGFR, MYBPC3, SCN10A, SLC10A2, SLC12A5,
CEBPB, VASP, HSPB6, MCU, CDKN1B, CHEK1, KRT20, SLK, NCF1, NOS3, CACNA1C, GP1BB, PLA2G4A, PAK1, NPHS1, PTPN6, KCND2, MDM2, MYL12B, FOXO3, MET, TP53, CRYAB, MYOZ2, E2F1,
IL33R, PNPLA8, CRTC1, RELA, SPTAN1, CREB1, RPS6KB1, PPP1R12A, DPYSL2, HSPB1, KRT8, GRIN2B, HNRNPD, PRKAA2, ATF2, MFN2, VIM, KRT17, WWOX, EIF4E, AKT1, STAT1, STMN1, RAF1, GFAP,
GJA1, PTK2, STAT3, MAPK14, VDAC1, KCND3, OPRK1, ATP6V1A, TPM1, PKN1, ANXA2, TNNI3, SGK1, HNRNPK, TH, PPP2CA, GRIA1, ATM, SLC9A1, PDGFRB, PRKCZ, MAPKAPK2, PPP1R9B, KRT18, DNM1L,
BCL2, ITGB2, HSPA1A, PARP1, SP1, SCN8A, GABBR1, H3C1, NOL3, CTNNB1, GATA4
